# Broad femoral head

Organism: Homo sapiens
Source: Human Phenotype Ontology gene annotations

Increased width of the femoral head.

Genes with this phenotype in their diseases (2):
- PHLDB1 (pleckstrin homology like domain family B member 1): osteogenesis imperfecta, type 23 (OMIM:620639, 3/5)
- RNU4ATAC (RNA, U4atac small nuclear): Roifman syndrome (ORPHA:353298, frequent)

Identifier: HP:0008804
Synonyms: Wide head of thigh bone
Parent terms: is a Abnormal femoral head morphology
